# gastrointestinal carcinoma

Organism: Xenopus laevis
Source: Alliance of Genome Resources disease annotations
Evidence codes: IEA electronic annotation

A gastrointestinal system cancer that has material basis in epithelial cells.

Associated genes (2):
- grb7.L (growth factor receptor bound protein 7 L homeolog): marker via orthology, IEA based on GRB7 (Hsa)
- grb7.S (growth factor receptor bound protein 7 S homeolog): marker via orthology, IEA based on GRB7 (Hsa)

Identifier: DOID:0050922
Synonyms: digestive system carcinoma
Parent terms: is a carcinoma; is a gastrointestinal system cancer
